Srf (serum response factor) (part 3 of 4)
Mus musculus, TFLink, small- and large-scale evidence

Targets, continued:
Mlycd, Mmaa, Mmab, Mmachc, Mmadhc, Mmd, Mme, Mmgt1, Mmgt2, Mmp11, Mmp13, Mmp14, Mmp15, Mmp16, Mmp17, Mmp19, Mmp2, Mmp23, Mmp24, Mmp28, Mmp3, Mmp9, Mms19, Mms22l, Mmut,
Mn1, Mnat1, Mnd1, Mndal, Mns1, Mnt, Mnx1, Moap1, Mob1a, Mob1b, Mob2, Mob3a, Mob3b, Mob4, Mocs1, Mocs2, Mocs3, Mogat1, Mogs, Mok, Mon1a, Mon1b, Mon2, Morc1, Morc2a,
Morc3, Morf4l1, Morf4l2, Morn1, Morn2, Morn4, Morn5, Mosmo, Mospd2, Mospd3, Mpc1, Mpc2, Mpdu1, Mpg, Mphosph10, Mphosph6, Mphosph8, Mphosph9, Mpi, Mplkip, Mpnd, Mpp1, Mpp2, Mpp4, Mpp7,
Mppe1, Mpped2, Mprip, Mpst, Mpv17, Mpv17l, Mpv17l2, Mpz, Mpzl1, Mpzl3, Mr1, Mrap2, Mras, Mrc2, Mre11a, Mreg, Mrfap1, Mrgbp, Mrgpre, Mrgprf, Mri1, Mrm1, Mrm2, Mrm3, Mrnip,
Mro, Mroh1, Mroh2a, Mroh7, Mroh8, Mrpl1, Mrpl10, Mrpl11, Mrpl12, Mrpl13, Mrpl14, Mrpl15, Mrpl16, Mrpl17, Mrpl18, Mrpl19, Mrpl2, Mrpl20, Mrpl21, Mrpl22, Mrpl23, Mrpl24, Mrpl27, Mrpl28, Mrpl3,
Mrpl30, Mrpl32, Mrpl33, Mrpl34, Mrpl35, Mrpl36, Mrpl37, Mrpl38, Mrpl39, Mrpl4, Mrpl40, Mrpl41, Mrpl42, Mrpl43, Mrpl44, Mrpl45, Mrpl46, Mrpl47, Mrpl48, Mrpl49, Mrpl50, Mrpl51, Mrpl52, Mrpl53, Mrpl54,
Mrpl55, Mrpl57, Mrpl58, Mrpl9, Mrps10, Mrps11, Mrps12, Mrps14, Mrps15, Mrps16, Mrps17, Mrps18a, Mrps18b, Mrps18c, Mrps2, Mrps21, Mrps22, Mrps23, Mrps24, Mrps25, Mrps26, Mrps27, Mrps28, Mrps30, Mrps31,
Mrps33, Mrps34, Mrps35, Mrps5, Mrps6, Mrps7, Mrps9, Mrrf, Mrs2, Mrtfa, Mrtfb, Mrto4, Ms4a19, Msantd1, Msantd2, Msantd3, Msh2, Msh3, Msh4, Msh5, Msh6, Msl1, Msl2, Msl3, Msl3l2,
Msln, Msmo1, Msn, Msr1, Msrb1, Msrb2, Msrb3, Mst1, Msto1, Msx1, Mt-Cyb, Mt1, Mt2, Mta2, Mtarc2, Mtbp, Mtch1, Mtch2, Mtcl1, Mtcl2, Mtcl3, Mtco1, Mtco2, Mtcp1, Mtdh,
Mterf1a, Mterf1b, Mterf2, Mterf3, Mterf4, Mtf1, Mtf2, Mtfmt, Mtfp1, Mtfr1, Mtfr1l, Mtfr2, Mtg1, Mtg2, Mthfd1, Mthfd1l, Mthfd2l, Mthfr, Mthfs, Mthfsd, Mthfsl, Mtif2, Mtif3, Mtln, Mtm1,
Mtmr1, Mtmr10, Mtmr11, Mtmr12, Mtmr14, Mtmr2, Mtmr3, Mtmr4, Mtmr6, Mtmr9, Mtnap1, Mtnd1, Mtnd2, Mtnd3, Mtnd4, Mtnd4l, Mtnd5, Mtnd6, Mtnr1a, Mtor, Mtpap, Mtpn, Mtr, Mtres1, Mtrex,
Mtrf1l, Mtrr, Mtss2, Mttp, Mturn, Mtus1, Mtus2, Mtx1, Mtx2, Mtx3, Muc1, Muc5b, Mucl1, Mul1, Mup5, Mus81, Mutyh, Mvb12a, Mvb12b, Mvd, Mvk, Mvp, Mx2, Mxd1, Mxd3,
Mxd4, Mxi1, Mxra7, Mxra8, Myadm, Myb, Mybbp1a, Mybl2, Mybpc2, Myc, Mycbp, Mycbp2, Mycbpap, Mycl, Mycn, Myd88, Mydgf, Myef2, Myg1, Myh10, Myh11, Myh14, Myh4, Myh6, Myh7b,
Myh9, Myl12a, Myl12b, Myl2, Myl4, Myl6, Myl6b, Myl7, Myl9, Mylip, Mylk, Mylk3, Mylpf, Mymx, Mynn, Myo10, Myo15b, Myo18a, Myo18b, Myo19, Myo1a, Myo1b, Myo1c, Myo1d, Myo1e,
Myo1h, Myo5a, Myo5b, Myo6, Myo7a, Myo9a, Myo9b, Myocd, Myod1, Myof, Myom1, Myom2, Myorg, Mypop, Myrf, Myrip, Mysm1, Myt1l, Myzap, Mzf1, Mzt1, Mzt2, N4bp1, N4bp2, N4bp2l2,
N4bp3, Naa10, Naa12, Naa15, Naa16, Naa20, Naa25, Naa30, Naa35, Naa38, Naa40, Naa50, Naa60, Naa80, Naaa, Naaladl2, Nab2, Nabp1, Nabp2, Naca, Nacc1, Nacc2, Nadk, Nadk2, Nadsyn1,
Nae1, Naf1, Naga, Nagk, Naglu, Nagpa, Naip2, Nampt, Nanos1, Nanp, Nans, Nap1l1, Nap1l3, Nap1l4, Napa, Napb, Napepld, Napg, Naprt, Narf, Nars1, Nars2, Nasp, Nat10, Nat2,
Nat8f1, Nat8f4, Nat8f7, Nat9, Natd1, Nav1, Nav2, Nav3, Naxd, Naxe, Nbas, Nbea, Nbeal1, Nbeal2, Nbl1, Nbn, Nbr1, Ncald, Ncam1, Ncam2, Ncan, Ncapd2, Ncapg, Ncapg2, Ncaph,
Ncaph2, Ncbp1, Ncbp2, Ncbp2as2, Ncbp3, Nccrp1, Ncdn, Nceh1, Ncf1, Ncf4, Nck1, Nck2, Nckap1, Nckap5, Nckap5l, Nckipsd, Ncln, Ncmap, Ncoa1, Ncoa2, Ncoa4, Ncoa5, Ncoa6, Ncoa7, Ncor2,
Ncs1, Ncstn, Ndc1, Ndc80, Nde1, Ndel1, Ndfip1, Ndfip2, Ndor1, Ndrg1, Ndrg3, Ndrg4, Ndst1, Ndst3, Ndufa1, Ndufa10, Ndufa11, Ndufa12, Ndufa13, Ndufa2, Ndufa3, Ndufa5, Ndufa6, Ndufa7, Ndufa8,
Ndufa9, Ndufab1, Ndufaf1, Ndufaf2, Ndufaf3, Ndufaf4, Ndufaf5, Ndufaf6, Ndufaf7, Ndufaf8, Ndufb10, Ndufb11, Ndufb2, Ndufb3, Ndufb4, Ndufb5, Ndufb6, Ndufb7, Ndufb8, Ndufb9, Ndufc1, Ndufc2, Ndufs1, Ndufs2, Ndufs3,
Ndufs4, Ndufs5, Ndufs6, Ndufs7, Ndufs8, Ndufv1, Ndufv2, Ndufv3, Neb, Necab2, Necab3, Necap1, Necap2, Nectin1, Nectin2, Nectin3, Nedd1, Nedd4, Nedd4l, Nedd8, Nedd9, Nefl, Negr1, Neil1, Neil3,
Nek1, Nek11, Nek2, Nek3, Nek4, Nek6, Nek7, Nek8, Nek9, Nelfa, Nelfb, Nelfcd, Nelfe, Nell2, Nemf, Nemp1, Nemp2, Nenf, Nes, Net1, Neu1, Neu2, Neu3, Neurl1a, Neurl1b,
Neurl2, Neurl3, Neurl4, Nexn, Nf1, Nf2, Nfasc, Nfat5, Nfatc2, Nfatc2ip, Nfatc3, Nfe2l1, Nfe2l2, Nfia, Nfib, Nfic, Nfil3, Nfix, Nfkb1, Nfkb2, Nfkbia, Nfkbib, Nfkbid, Nfkbie, Nfkbil1,
Nfkbiz, Nfrkb, Nfs1, Nfu1, Nfx1, Nfxl1, Nfya, Nfyb, Nfyc, Ngdn, Ngef, Ngf, Ngly1, Ngrn, Nhej1, Nherf1, Nherf2, Nhlrc1, Nhlrc2, Nhlrc3, Nhp2, Nhs, Nhsl1, Nhsl2, Niban1,
Niban2, Nicn1, Nid2, Nif3l1, Nifk, Nim1k, Nin, Ninj1, Ninj2, Ninl, Nip7, Nipa2, Nipal1, Nipal2, Nipal3, Nipbl, Nipsnap1, Nipsnap2, Nipsnap3b, Nisch, Nit1, Nit2, Nkain2, Nkain4, Nkap,
Nkapd1, Nkapl, Nkd1, Nkd2, Nkiras1, Nkiras2, Nkpd1, Nkrf, Nktr, Nkx2-5, Nkx6-1, Nle1, Nlgn1, Nlgn2, Nlk, Nln, Nlrp5, Nlrx1, Nmb, Nmbr, Nmd3, Nme1, Nme2, Nme3, Nme4,
Nme5, Nme6, Nme7, Nme9, Nmi, Nmnat1, Nmnat3, Nmral1, Nmrk1, Nmrk2, Nmt1, Nmt2, Nnt, Noa1, Noazfp, Nob1, Noc2l, Noc3l, Noc4l, Noct, Nod1, Nodal, Nog, Nol10, Nol11,
Nol12, Nol3, Nol4, Nol4l, Nol6, Nol7, Nol8, Nol9, Nolc1, Nom1, Nomo1, Nono, Nop10, Nop14, Nop16, Nop2, Nop56, Nop58, Nop9, Nopchap1, Nos1ap, Nos2, Nosip, Notch3, Notum,
Nova1, Nova2, Nox1, Nox4, Noxa1, Noxo1, Npas2, Npat, Npc1, Npc2, Npcd, Npdc1, Npepl1, Npepps, Npff, Nphp1, Nphp3, Nphp4, Nphs1, Npl, Nploc4, Npm1, Npm3, Npnt, Nppa,
Nppc, Npr1, Npr3, Nprl2, Nprl3, Nptn, Nptx2, Nptxr, Npw, Npy1r, Npy2r, Nqo1, Nqo2, Nr0b2, Nr1d1, Nr1d2, Nr1h2, Nr1h3, Nr1i2, Nr2c1, Nr2c2, Nr2c2ap, Nr2f1, Nr2f2, Nr2f6,
Nr3c2, Nr4a1, Nr4a2, Nr4a3, Nr6a1, Nradd, Nrarp, Nras, Nrbf2, Nrbp1, Nrdc, Nrde2, Nrep, Nrf1, Nrg2, Nrg4, Nrgn, Nrip1, Nrip3, Nrm, Nrn1, Nrn1l, Nrp1, Nrp2, Nrros,
Nrsn1, Nrtn, Nrxn1, Nrxn2, Nrxn3, Nsa2, Nsd1, Nsd3, Nsdhl, Nsfl1c, Nsg2, Nsl1, Nsmaf, Nsmce1, Nsmce2, Nsmce3, Nsmce4a, Nsmf, Nsrp1, Nsun2, Nsun3, Nsun4, Nsun5, Nsun6, Nsun7,
Nt5c, Nt5c1a, Nt5c2, Nt5c3, Nt5c3b, Nt5dc1, Nt5dc2, Nt5dc3, Nt5e, Nt5m, Ntan1, Ntaq1, Ntf3, Ntf5, Nthl1, Ntmt1, Ntn1, Ntn3, Ntn5, Ntng2, Ntpcr, Ntrk1, Ntrk2, Nuak1, Nuak2,
Nub1, Nubp1, Nubp2, Nubpl, Nucb1, Nucb2, Nucks1, Nucleolin, Nudc, Nudcd2, Nudcd3, Nudt1, Nudt12, Nudt13, Nudt16, Nudt16l1, Nudt17, Nudt18, Nudt19, Nudt2, Nudt21, Nudt22, Nudt3, Nudt4, Nudt5,
Nudt6, Nudt7, Nudt8, Nudt9, Nuf2, Nufip1, Nufip2, Nuggc, Numa1, Numb, Numbl, Nup107, Nup133, Nup153, Nup155, Nup188, Nup205, Nup210, Nup214, Nup35, Nup37, Nup42, Nup43, Nup50, Nup54,
Nup58, Nup85, Nup88, Nup93, Nupr1, Nupr2, Nus1, Nusap1, Nutf2, Nutm1, Nvl, Nwd1, Nxf1, Nxn, Nxpe3, Nxpe5, Nxph3, Nxt1, Nxt2, Nyap1, Oacyl, Oaf, Oard1, Oas1b, Oas1c,
Oasl1, Oasl2, Oaz1, Oaz2, Obi1, Obsl1, Ocel1, Ociad1, Ociad2, Ocrl, Odad1, Odad3, Odad4, Odc1, Odf2, Odf2l, Odr4, Ofd1, Oga, Ogdh, Ogfod1, Ogfod2, Ogfod3, Ogfr, Ogfrl1,
Ogg1, Ogn, Ogt, Oip5, Oit3, Ola1, Olfm1, Olfml1, Olfml2b, Olfml3, Olig2, Olr1, Oma1, Omd, Omp, Onecut1, Onecut2, Onecut3, Opa1, Opa3, Opalin, Ophn1, Oplah, Opn1mw, Opn1sw,
Opn3, Optn, Or10aa1, Or10al7, Or10g3, Or11m3, Or13d1, Or14j9, Or1e21, Or1s2, Or2a14, Or2f1b, Or2h1, Or2i1, Or2v1, Or4c31, Or4d11, Or4k15, Or52h7, Or52n4, Or55b3, Or5a3, Or5p56, Or5t7, Or8b36,
Or8b44, Or8b9, Or8g30, Or8g51, Or8k18, Or8k20, Or8k3b, Or8k40, Or9k2, Orai1, Orai2, Orai3, Orc1, Orc2, Orc3, Orc4, Orc5, Orm1, Ormdl1, Ormdl2, Ormdl3, Os9, Osbp, Osbp2, Osbpl10,
Osbpl11, Osbpl1a, Osbpl2, Osbpl3, Osbpl5, Osbpl6, Osbpl7, Osbpl8, Osbpl9, Oscar, Oscp1, Oser1, Osgep, Osgepl1, Osgin1, Osgin2, Osmr, Osr2, Ost4, Ostc, Ostf1, Ostm1, Otop2, Otos, Otub1,
Otub2, Otud1, Otud3, Otud4, Otud5, Otud6b, Otud7a, Otud7b, Otulin, Otulinl, Otx1, Ovca2, Ovol1, Oxa1l, Oxct1, Oxct2a, Oxld1, Oxnad1, Oxr1, Oxsm, Oxsr1, P2rx1, P2rx3, P2rx4, P2rx5,
P2rx6, P2rx7, P2ry1, P2ry14, P2ry2, P2ry6, P3h1, P3h3, P3h4, P4ha1, P4ha2, P4hb, P4htm, Pa2g4, Pabir1, Pabir2, Pabpc1, Pabpc1l, Pabpc4, Pabpn1, Pacc1, Pacrg, Pacrgl, Pacs1, Pacs2,
Pacsin1, Pacsin2, Pacsin3, Paf1, Pafah1b1, Pafah1b2, Pafah1b3, Pafah2, Pag1, Pagr1a, Pagr1b, Paics, Paip1, Paip2, Paip2b, Pak1, Pak1ip1, Pak2, Pak4, Pakap, Palb2, Pald1, Palld, Palm, Pals1,
Pals2, Pam, Pam16, Pan2, Pan3, Pank1, Pank2, Pank3, Pank4, Panx1, Paox, Papola, Papolg, Papss1, Paqr3, Paqr4, Paqr6, Paqr7, Paqr8, Pard3, Pard6a, Pard6b, Park7, Parl, Parm1,
Parn, Parp10, Parp11, Parp12, Parp2, Parp3, Parp4, Parp6, Parp8, Parp9, Parpbp, Pars2, Parva, Parvb, Pask, Pate1, Pate2, Pate7, Patj, Patl1, Patz1, Pawr, Pax3, Pax6, Pax8,
Pax9, Paxbp1, Paxip1, Paxx, Pbdc1, Pbk, Pbld1, Pbld2, Pbrm1, Pbx1, Pbx3, Pbx4, Pcbd1, Pcbd2, Pcbp1, Pcbp2, Pcbp3, Pcbp4, Pcca, Pcdh1, Pcdh10, Pcdh12, Pcdh17, Pcdh18, Pcdh7,
Pcdha10, Pcdha11, Pcdha12, Pcdha2, Pcdha3, Pcdha4, Pcdha6, Pcdha9, Pcdhac1, Pcdhb10, Pcdhb11, Pcdhb12, Pcdhb13, Pcdhb14, Pcdhb15, Pcdhb16, Pcdhb18, Pcdhb19, Pcdhb2, Pcdhb20, Pcdhb21, Pcdhb22, Pcdhb3, Pcdhb4, Pcdhb5,
Pcdhb6, Pcdhb7, Pcdhb8, Pcdhb9, Pcdhga1, Pcdhga10, Pcdhga11, Pcdhga2, Pcdhga3, Pcdhga4, Pcdhga5, Pcdhga6, Pcdhga7, Pcdhga8, Pcdhga9, Pcdhgb1, Pcdhgb2, Pcdhgb4, Pcdhgb5, Pcdhgb6, Pcdhgb7, Pcdhgc3, Pcdhgc4, Pced1a, Pced1b,
Pcf11, Pcgf1, Pcgf3, Pcgf5, Pcid2, Pcif1, Pck2, Pclaf, Pcm1, Pcmt1, Pcmtd1, Pcmtd2, Pcna, Pcnp, Pcnt, Pcnx1, Pcnx2, Pcnx3, Pcnx4, Pcolce, Pcp4, Pcp4l1, Pcsk4, Pcsk5, Pcsk6,
Pcsk7, Pctp, Pcx, Pcyox1, Pcyox1l, Pcyt1a, Pcyt1b, Pcyt2, Pdap1, Pdcd10, Pdcd11, Pdcd2, Pdcd2l, Pdcd5, Pdcd6, Pdcd6ip, Pdcd7, Pdcl3, Pde10a, Pde11a, Pde12, Pde1c, Pde4a, Pde4c, Pde4d,
Pde4dip, Pde5a, Pde6d, Pde7a, Pde8a, Pde9a, Pdf, Pdgfa, Pdgfc, Pdgfd, Pdgfra, Pdgfrb, Pdgfrl, Pdha1, Pdhb, Pdhx, Pdia3, Pdia4, Pdia5, Pdia6, Pdik1l, Pdk1, Pdk2, Pdk3, Pdk4,
Pdlim1, Pdlim2, Pdlim3, Pdlim4, Pdlim5, Pdlim7, Pdp1, Pdp2, Pdpk1, Pdpr, Pdrg1, Pds5a, Pds5b, Pdss1, Pdss2, Pdxdc1, Pdxk, Pdxp, Pdzd11, Pdzd2, Pdzd4, Pdzd7, Pdzd8, Pdzd9, Pdzrn3,
Pdzrn4, Peak1, Pear1, Pebp1, Pecr, Peds1, Pef1, Peg10, Peg12, Peg3, Peli1, Peli2, Pelo, Pelp1, Pemt, Penk, Pepd, Pepf, Per1, Per2, Perp, Pes1, Pet100, Pet117, Pex1,
Pex10, Pex11a, Pex11b, Pex11g, Pex12, Pex13, Pex14, Pex16, Pex19, Pex3, Pex5, Pex5l, Pex6, Pex7, Pfas, Pfdn1, Pfdn2, Pfdn4, Pfdn5, Pfdn6, Pfkfb2, Pfkfb3, Pfkfb4, Pfkl, Pfkm,
Pfkp, Pfn2, Pfn4, Pgam1, Pgam5, Pgap1, Pgap2, Pgap3, Pgap6, Pgbd1, Pgbd5, Pgd, Pgf, Pgghg, Pggt1b, Pgk1, Pgls, Pgm2, Pgm2l1, Pgm3, Pgm5, Pgp, Pgpep1, Pgr15l, Pgrmc2,
Pgs1, Phactr1, Phactr2, Phactr3, Phactr4, Phax, Phb1, Phb2, Phc2, Phc3, Pheta1, Pheta2, Phf1, Phf10, Phf11, Phf12, Phf13, Phf14, Phf19, Phf20, Phf20l1, Phf21a, Phf21b, Phf23, Phf24,
Phf3, Phf5a, Phf6, Phf7, Phf8, Phgdh, Phip, Phka2, Phkb, Phkg1, Phkg2, Phlda1, Phlda3, Phldb1, Phldb2, Phldb3, Phlpp1, Phlpp2, Phospho1, Phospho2, Phpt1, Phrf1, Phtf2, Phyh, Phyhd1,
Phyhipl, Phykpl, Pi16, Pi4k2a, Pi4ka, Pi4kb, Pias1, Pias2, Pias3, Pias4, Pibf1, Picalm, Pick1, Pid1, Pidd1, Pierce2, Piezo1, Piezo2, Piga, Pigb, Pigc, Pigf, Pigg, Pigh, Pigk,
Pigl, Pigm, Pign, Pigo, Pigp, Pigq, Pigs, Pigt, Pigu, Pigw, Pigx, Pigyl, Pigz, Pih1d1, Pih1d2, Pik3c2a, Pik3c3, Pik3ca, Pik3cb, Pik3cd, Pik3ip1, Pik3r1, Pik3r2, Pik3r3, Pik3r4,
Pik3r5, Pik3r6, Pikfyve, Pilra, Pim2, Pim3, Pimreg, Pin1, Pin4, Pink1, Pinx1, Pip4k2a, Pip4k2b, Pip4k2c, Pip4p1, Pip5k1a, Pip5k1b, Pip5k1c, Pip5kl1, Pipox, Pir, Pisd, Pithd1, Pitpna, Pitpnb,
Pitpnc1, Pitpnm1, Pitpnm2, Pitpnm3, Pitrm1, Pitx2, Pitx3, Pja1, Pja2, Pjvk, Pkd1, Pkd2, Pkd2l2, Pkdcc, Pkia, Pkig, Pklr, Pkm, Pkmyt1, Pkn1, Pkn2, Pkn3, Pknox1, Pknox2, Pkp1,
Pkp2, Pkp3, Pkp4, Pla2g12a, Pla2g15, Pla2g2e, Pla2g4a, Pla2g4e, Pla2g6, Pla2r1, Plaa, Plaat1, Plaat3, Plaat5, Plac8, Plag1, Plagl2, Plau, Plaur, Plb1, Plbd1, Plbd2, Plcb1, Plcb3, Plcb4,
Plcd1, Plcd3, Plce1, Plcg1, Plcg2, Plch1, Plch2, Plcl2, Plcxd1, Plcxd2, Pld1, Pld2, Pld3, Pld4, Plec, Plek2, Plekha1, Plekha2, Plekha3, Plekha4, Plekha5, Plekha6, Plekha7, Plekha8, Plekhb1,
Plekhb2, Plekhf1, Plekhf2, Plekhg1, Plekhg2, Plekhg3, Plekhg4, Plekhg5, Plekhh2, Plekhh3, Plekhj1, Plekhm1, Plekhm2, Plekhm3, Plekho2, Plet1, Plgrkt, Plin2, Plin3, Plin4, Plin5, Plk1, Plk2, Plk3, Plk4,
Plk5, Pln, Plod1, Plod2, Plod3, Plp2, Plpbp, Plpp1, Plpp2, Plpp3, Plpp5, Plpp6, Plpp7, Plppr1, Plppr2, Plrg1, Pls1, Pls3, Plscr1, Plscr2, Plscr3, Plscr5, Pltp, Plxdc1, Plxdc2,
Plxna1, Plxna2, Plxna3, Plxna4, Plxnb1, Plxnb2, Plxnd1, Pm20d2, Pmaip1, Pmepa1, Pmf1, Pml, Pmm1, Pmm2, Pmp22, Pmpca, Pmpcb, Pms1, Pms2, Pmvk, Pnck, Pnisr, Pnkd, Pnkp, Pnma1,
Pnma8b, Pnn, Pno1, Pnp, Pnpla2, Pnpla3, Pnpla6, Pnpla7, Pnpla8, Pnpo, Pnpt1, Pnrc1, Pnrc2, Poc1a, Poc1b, Poc5, Podn, Podnl1, Podxl, Podxl2, Pofut1, Pofut2, Pofut4, Pogk, Poglut1,
Poglut2, Poglut3, Pogz, Pola1, Pola2, Polb, Pold1, Pold2, Pold3, Pold4, Poldip2, Poldip3, Pole, Pole2, Pole3, Pole4, Polg, Polg2, Polh, Poli, Polk, Poll, Polm, Poln, Polq,
Polr1a, Polr1b, Polr1c, Polr1d, Polr1e, Polr1f, Polr1g, Polr1h, Polr1has, Polr2a, Polr2b, Polr2c, Polr2d, Polr2e, Polr2f, Polr2g, Polr2h, Polr2i, Polr2j, Polr2k, Polr2l, Polr2m, Polr3a, Polr3b, Polr3c,
Polr3d, Polr3e, Polr3f, Polr3g, Polr3gl, Polr3h, Polr3k, Polrmt, Pom121, Pomgnt1, Pomgnt2, Pomk, Pomp, Pomt1, Pon2, Pon3, Pop4, Pop5, Pop7, Popdc1, Popdc2, Por, Porcn, Postn, Pot1a,
Pot1b, Pou1f1, Pou2af3, Pou2f1, Pou2f2, Pou3f1, Pou3f4, Pou5f1, Pou6f1, Ppa1, Ppa2, Ppan, Ppara, Ppard, Ppargc1a, Ppat, Ppcdc, Ppcs, Ppdpf, Ppfia1, Ppfia3, Ppfia4, Ppfibp1, Ppfibp2, Pphln1,
Ppia, Ppib, Ppic, Ppid, Ppie, Ppif, Ppig, Ppih, Ppil1, Ppil3, Ppil4, Ppil6, Ppip5k1, Ppip5k2, Ppl, Ppm1a, Ppm1b, Ppm1d, Ppm1f, Ppm1g, Ppm1h, Ppm1j, Ppm1k, Ppm1l, Ppm1n,
Ppme1, Ppox, Ppp1ca, Ppp1cb, Ppp1cc, Ppp1r10, Ppp1r11, Ppp1r12a, Ppp1r12b, Ppp1r12c, Ppp1r13b, Ppp1r13l, Ppp1r14a, Ppp1r14b, Ppp1r15a, Ppp1r15b, Ppp1r16a, Ppp1r18, Ppp1r2, Ppp1r21, Ppp1r35, Ppp1r37, Ppp1r3c, Ppp1r3d, Ppp1r3e,
Ppp1r3f, Ppp1r7, Ppp1r8, Ppp1r9a, Ppp1r9b, Ppp2ca, Ppp2cb, Ppp2r1a, Ppp2r1b, Ppp2r2a, Ppp2r2b, Ppp2r2d, Ppp2r3a, Ppp2r3c, Ppp2r3d, Ppp2r5a, Ppp2r5b, Ppp2r5c, Ppp2r5d, Ppp2r5e, Ppp3ca, Ppp3cb, Ppp3cc, Ppp3r1, Ppp4c,
Ppp4r1, Ppp4r2, Ppp4r3a, Ppp4r3b, Ppp4r4, Ppp5c, Ppp6c, Ppp6r1, Ppp6r3, Pprc1, Ppt1, Ppt2, Pptc7, Ppwd1, Ppy, Pqbp1, Pradc1, Praf2, Pramel12, Pramel4, Pramel61, Prc1, Prcc, Prcd, Prcp,
Prdm1, Prdm10, Prdm11, Prdm15, Prdm16, Prdm4, Prdm6, Prdm9, Prdx1, Prdx2, Prdx3, Prdx4, Prdx5, Prdx6, Preb, Prelid1, Prelid3b, Prelp, Prep, Prepl, Prex1, Prex2, Prickle2, Prickle3, Prickle4,
Prim1, Prim2, Prima1, Primpol, Prkaa1, Prkaa2, Prkab1, Prkab2, Prkaca, Prkacb, Prkag1, Prkag2, Prkag3, Prkar1a, Prkar1b, Prkar2a, Prkar2b, Prkca, Prkcb, Prkcd, Prkce, Prkcg, Prkch, Prkci, Prkcq,
Prkcsh, Prkcz, Prkd2, Prkd3, Prkdc, Prkg1, Prkn, Prkra, Prkrip1, Prkx, Prl3a1, Prl7a1, Prlr, Prm1, Prm2, Prmt2, Prmt3, Prmt5, Prmt7, Prmt9, Prn, Prnd, Prnp, Proc, Prodh,
Prodh2, Prokr1, Prorp, Prorsd1, Proser1, Proser2, Proser3, Prpf18, Prpf19, Prpf3, Prpf31, Prpf38a, Prpf38b, Prpf39, Prpf4, Prpf40a, Prpf40b, Prpf4b, Prpf6, Prpf8, Prps1, Prps1l3, Prps2, Prpsap1, Prpsap2,
Prr11, Prr12, Prr13, Prr14, Prr14l, Prr19, Prr3, Prr33, Prr5, Prrc1, Prrc2a, Prrc2b, Prrc2c, Prrg1, Prrg2, Prrg4, Prrt1, Prrt1b, Prrx1, Prrx2, Prss21, Prss23, Prss27, Prss32, Prss35,
Prss36, Prss38, Prss41, Prss46, Prss48, Prss50, Prss57, Prune1, Prune2, Prx, Prxl2a, Prxl2b, Prxl2c, Psap, Psat1, Psd, Psd3, Psd4, Psen1, Psen2, Psenen, Psg16, Psip1, Pskh1, Psma1,
Psma2, Psma3, Psma4, Psma5, Psma6, Psma7, Psmb1, Psmb10, Psmb2, Psmb3, Psmb4, Psmb5, Psmb6, Psmb7, Psmb8, Psmb9, Psmc1, Psmc2, Psmc3, Psmc3ip, Psmc4, Psmc5, Psmc6, Psmd1, Psmd10,
Psmd11, Psmd12, Psmd13, Psmd14, Psmd2, Psmd3, Psmd4, Psmd5, Psmd6, Psmd7, Psmd8, Psmd9, Psme1, Psme2, Psme3, Psme3ip1, Psme4, Psmf1, Psmg1, Psmg2, Psmg3, Psmg4, Pspc1, Psph, Psrc1,
Pstk, Pstpip1, Ptbp1, Ptbp2, Ptbp3, Ptcd1, Ptcd2, Ptcd3, Ptch1, Ptch2, Ptchd4, Ptdss1, Ptdss2, Pten, Ptgdr, Ptgdr2, Ptgds, Ptger1, Ptger4, Ptges, Ptges2, Ptges3, Ptges3l, Ptgfr, Ptgr2,
Ptgr3, Ptgs1, Ptgs2, Pth2r, Pthlh, Ptk2, Ptk2b, Ptk7, Ptma, Ptms, Ptn, Ptov1, Ptp4a1, Ptp4a2, Ptp4a3, Ptpa, Ptpdc1, Ptpn1, Ptpn11, Ptpn12, Ptpn13, Ptpn14, Ptpn18, Ptpn2, Ptpn20,
Ptpn21, Ptpn22, Ptpn23, Ptpn3, Ptpn4, Ptpn5, Ptpn6, Ptpn7, Ptpn9, Ptpra, Ptprcap, Ptprd, Ptpre, Ptprg, Ptprk, Ptprm, Ptprn2, Ptprr, Ptprs, Ptpru, Ptrh1, Ptrh2, Ptrhd1, Pts, Pttg1,
Pttg1ip, Puf60, Pum2, Pum3, Pura, Purb, Purg, Pus1, Pus10, Pus3, Pus7, Pus7l, Pusl1, Pvr, Pwp1, Pwp2, Pwwp2a, Pwwp2b, Pwwp3a, Pwwp3b, Pxdc1, Pxk, Pxmp2, Pxmp4, Pxn,
Pxylp1, Pycard, Pycr1, Pycr2, Pygb, Pygm, Pygo2, Pym1, Pyroxd1, Pyroxd2, Qars1, Qdpr, Qki, Qng1, Qpctl, Qrich1, Qrich2, Qrsl1, Qser1, Qsox1, Qsox2, Qtgal, Qtman, Qtrt1, Qtrt2,
R3hcc1, R3hcc1l, R3hdm1, R3hdm2, R3hdm4, Rab10, Rab11a, Rab11b, Rab11fip1, Rab11fip2, Rab11fip3, Rab11fip5, Rab12, Rab13, Rab14, Rab17, Rab18, Rab1a, Rab1b, Rab21, Rab22a, Rab23, Rab24, Rab25, Rab26,
Rab27a, Rab27b, Rab28, Rab29, Rab2a, Rab2b, Rab30, Rab31, Rab32, Rab33b, Rab34, Rab36, Rab37, Rab39a, Rab39b, Rab3a, Rab3b, Rab3c, Rab3d, Rab3gap1, Rab3gap2, Rab3il1, Rab3ip, Rab40b, Rab40c,
Rab42, Rab43, Rab4b, Rab5a, Rab5b, Rab5c, Rab5if, Rab6a, Rab6b, Rab7, Rab8a, Rab8b, Rab9, Rabac1, Rabep2, Rabepk, Rabgap1, Rabgap1l, Rabgef1, Rabggta, Rabggtb, Rabif, Rabl2, Rabl3, Rabl6,
Rac1, Rac3, Racgap1, Rack1, Rad1, Rad17, Rad18, Rad21, Rad23a, Rad23b, Rad50, Rad51, Rad51ap1, Rad51ap2, Rad51b, Rad51c, Rad51d, Rad52, Rad54b, Rad54l, Rad54l2, Rad9a, Rad9b, Radil, Rae1,
Raet1e, Raf1, Rag1, Rai1, Rai14, Rala, Ralb, Ralbp1, Ralgapa1, Ralgapa2, Ralgapb, Ralgds, Ralgps1, Ralgps2, Raly, Ramac, Ramacl, Ramp1, Ramp2, Ramp3, Ran, Ranbp1, Ranbp10, Ranbp17, Ranbp2,
Ranbp3, Ranbp6, Ranbp9, Rangap1, Rangrf, Rap1a, Rap1b, Rap1gap, Rap1gds1, Rap2a, Rap2c, Rapgef1, Rapgef2, Rapgef3, Rapgef4, Rapgef6, Rapgefl1, Raph1, Rapsn, Rara, Rarb, Rarg, Rarres1, Rars1, Rars2,
Rasa1, Rasa2, Rasa3, Rasa4, Rasal1, Rasal2, Rasd1, Rasef, Rasgef1b, Rasgef1c, Rasgrf1, Rasgrp1, Rasgrp2, Rasgrp3, Rasl10a, Rasl10b, Rasl11a, Rasl11b, Rasl2-9, Rassf1, Rassf10, Rassf2, Rassf3, Rassf5, Rassf7,
Rassf8, Raver1, Raver2, Rb1, Rb1cc1, Rbak, Rbbp4, Rbbp5, Rbbp6, Rbbp7, Rbbp8, Rbbp8nl, Rbbp9, Rbck1, Rbfa, Rbfox2, Rbfox3, Rbis, Rbks, Rbl1, Rbl2, Rbm10, Rbm11, Rbm12, Rbm12b1,
Rbm12b2, Rbm14, Rbm15, Rbm15b, Rbm17, Rbm18, Rbm19, Rbm20, Rbm22, Rbm25, Rbm26, Rbm27, Rbm33, Rbm34, Rbm38, Rbm39, Rbm4, Rbm41, Rbm42, Rbm43, Rbm45, Rbm46, Rbm47, Rbm48, Rbm4b,
Rbm5, Rbm6, Rbm7, Rbm8a, Rbms1, Rbms3, Rbmx2, Rbmxl1, Rbmxl2, Rbp1, Rbp7, Rbpj, Rbpjl, Rbpms, Rbpms2, Rbsn, Rbx1, Rc3h1, Rc3h2, Rcan1, Rcan2, Rcan3, Rcbtb1, Rcbtb2, Rcc1,
Rcc1l, Rcc2, Rccd1, Rce1, Rchy1, Rcl1, Rcn1, Rcn2, Rcn3, Rcor1, Rcor2, Rcor3, Rcsd1, Rdh1, Rdh10, Rdh11, Rdh12, Rdh13, Rdh14, Rdh16f1, Rdh5, Rdm1, Rdx, Rec114, Recql,
Recql4, Recql5, Reep3, Reep4, Reep5, Reep6, Rela, Relb, Relch, Rell1, Rell2, Reln, Relt, Rem2, Renbp, Repin1, Reps1, Rer1, Rere, Rerg, Resf1, Rest, Retreg1, Retreg2, Retreg3,
Retsat, Rev1, Rev3l, Rex1bd, Rexo1, Rexo2, Rexo4, Rexo5, Rfc1, Rfc2, Rfc3, Rfc4, Rfc5, Rfesd, Rffl, Rfk, Rflnb, Rfng, Rfpl4b, Rft1, Rfwd3, Rfx1, Rfx2, Rfx3, Rfx5,
Rfx7, Rfxank, Rgcc, Rgl1, Rgl2, Rgmb, Rgp1, Rgs10, Rgs12, Rgs16, Rgs17, Rgs19, Rgs2, Rgs20, Rgs3, Rgs6, Rgs8, Rgs9, Rgs9bp, Rhag, Rhbdd1, Rhbdd2, Rhbdd3, Rhbdf2, Rhbdl2,
Rhbg, Rhcg, Rhd, Rheb, Rhebl1, Rhno1, Rhoa, Rhob, Rhobtb1, Rhobtb2, Rhobtb3, Rhoc, Rhod, Rhof, Rhog, Rhoj, Rhoq, Rhot1, Rhot2, Rhou, Rhov, Rhox3g, Rhpn1, Rhpn2, Ribc1,
Ribc2, Ric1, Ric8a, Ric8b, Rictor, Rida, Rif1, Rigi, Riiad1, Rilp, Rilpl1, Rilpl2, Rimbp2, Rimkla, Rin1, Rin2, Rin3, Ring1, Rint1, Riok1, Riok2, Riok3, Riox1, Riox2, Ripk1,
Ripk2, Ripor1, Ripor2, Ripor3, Rit1, Rita1, Rlf, Rlim, Rmc1, Rmdn1, Rmdn2, Rmdn3, Rmi1, Rmnd1, Rmnd5a, Rmnd5b, Rmp64, Rnase4, Rnaseh1, Rnaseh2a, Rnaseh2b, Rnaseh2c, Rnasek, Rnasel, Rnd1,
Rnd2, Rnd3, Rnf10, Rnf103, Rnf11, Rnf111, Rnf113a1, Rnf113a2, Rnf114, Rnf115, Rnf121, Rnf122, Rnf123, Rnf126, Rnf128, Rnf13, Rnf130, Rnf135, Rnf138, Rnf139, Rnf14, Rnf141, Rnf144a, Rnf144b, Rnf145,
Rnf146, Rnf149, Rnf150, Rnf152, Rnf157, Rnf166, Rnf167, Rnf168, Rnf169, Rnf170, Rnf180, Rnf181, Rnf185, Rnf186, Rnf187, Rnf19a, Rnf19b, Rnf2, Rnf20, Rnf207, Rnf213, Rnf214, Rnf215, Rnf216, Rnf217,
Rnf220, Rnf222, Rnf24, Rnf25, Rnf26, Rnf31, Rnf32, Rnf34, Rnf38, Rnf39, Rnf4, Rnf40, Rnf41, Rnf43, Rnf44, Rnf5, Rnf6, Rnf7, Rnf7l, Rnf8, Rnft1, Rnft2, Rngtt, Rnh1, Rnls,
Rnmt, Rnpc3, Rnpep, Rnpepl1, Rnps1, Ro60, Robo1, Robo2, Robo3, Rock1, Rock2, Rogdi, Rom1, Romo1, Ropn1l, Ror1, Ror2, Rora, Rorb, Rorc, Rp2, Rpa1, Rpa3, Rpain, Rpap1,
Rpap2, Rpe, Rpf1, Rpf2, Rpgr, Rpgrip1, Rpgrip1l, Rph3al, Rpia, Rpl10, Rpl10a, Rpl11, Rpl12, Rpl13, Rpl13a, Rpl14, Rpl15, Rpl17, Rpl18, Rpl18a, Rpl19, Rpl21, Rpl22, Rpl22l1, Rpl23,
Rpl23a, Rpl24, Rpl26, Rpl27, Rpl27a, Rpl28, Rpl29, Rpl3, Rpl30, Rpl31, Rpl32, Rpl34, Rpl35, Rpl35a, Rpl36, Rpl36a, Rpl37, Rpl37a, Rpl38, Rpl39, Rpl4, Rpl41, Rpl5, Rpl6, Rpl7,
Rpl7a, Rpl7l1, Rpl8, Rpl9, Rpl9-ps1, Rplp0, Rplp1, Rplp2, Rpn1, Rpn2, Rpp14, Rpp21, Rpp25l, Rpp30, Rpp38, Rpp40, Rprd1a, Rprd1b, Rprd2, Rprm, Rps10, Rps11, Rps12, Rps13, Rps14,
Rps15, Rps15a, Rps16, Rps17, Rps18, Rps18-ps6, Rps19, Rps19bp1, Rps2, Rps20, Rps21, Rps23, Rps23rg1, Rps24, Rps25, Rps26, Rps27, Rps27a, Rps27l, Rps28, Rps29, Rps3, Rps3a1, Rps4x, Rps5,
Rps6, Rps6ka1, Rps6ka2, Rps6ka3, Rps6ka5, Rps6ka6, Rps6kb1, Rps6kb2, Rps6kc1, Rps7, Rps8, Rps9, Rpsa, Rptor, Rpusd1, Rpusd2, Rpusd3, Rpusd4, Rrad, Rraga, Rragb, Rragc, Rragd, Rras, Rras2,
Rrbp1, Rreb1, Rrh, Rrm1, Rrm2, Rrm2b, Rrn3, Rrp1, Rrp12, Rrp15, Rrp1b, Rrp36, Rrp7a, Rrp8, Rrp9, Rrs1, Rsad1, Rsad2, Rsbn1, Rsbn1l, Rsf1, Rsl1, Rsl1d1, Rsl24d1, Rsph1,
Rsph14, Rsph3a, Rsph3b, Rsph4a, Rsph6a, Rsph9, Rspo2, Rspry1, Rsrc1, Rsrc2, Rsrp1, Rsu1, Rtca, Rtcb, Rtel1, Rtf1, Rtf2, Rtkn, Rtkn2, Rtl5, Rtl6, Rtl8b, Rtl9, Rtn2, Rtn3,
Rtn4, Rtn4ip1, Rtn4r, Rtn4rl1, Rtraf, Rttn, Rubcn, Rubcnl, Rufy1, Rufy2, Rufy3, Rufy4, Rundc1, Rundc3a, Rundc3b, Runx1t1, Runx2, Runx3, Rusc1, Rusc2, Rusf1, Ruvbl1, Ruvbl2, Rwdd1, Rwdd2a,
Rwdd2b, Rwdd3, Rwdd4a, Rxfp3, Rxra, Rxrb, Rxylt1, Rybp, Ryk, Ryr1, Ryr2, Ryr3, S100a1, S100a10, S100a11, S100a13, S100a14, S100a16, S100a2, S100a3, S100a4, S100a6, S100pbp, S1pr1, S1pr5,
Saal1, Sac3d1, Sack1a, Sack1d, Sack1e, Sack1g, Sack1h, Sacm1l, Sacs, Safb, Safb2, Sall4, Samd1, Samd10, Samd11, Samd14, Samd15, Samd4, Samd5, Samd8, Samd9l, Samhd1, Samm50, Samsn1, Samtor,
Sanbr, Sap25, Sap30, Sap30bp, Sap30l, Sapcd2, Sar1a, Sar1b, Saraf, Sardh, Sarm1, Sarnp, Sars1, Sars2, Sart1, Sart3, Sash1, Sass6, Sat1, Sat2, Satb1, Satb2, Sav1, Saxo2, Saxo6,
Saysd1, Sbds, Sbf1, Sbf2, Sbk1, Sbk2, Sbno1, Sbno2, Sc5d, Scaf1, Scaf11, Scaf4, Scaf8, Scai, Scamp2, Scamp3, Scamp4, Scamp5, Scand1, Scap, Scara5, Scarb1, Scarb2, Sccpdh, Scd1,
Scd2, Scd4, Scfd1, Scfd2, Scg2, Scgb1c1, Schip1, Sclt1, Scly, Scmh1, Scml2, Scml4, Scn1a, Scn2a, Scn3a, Scn4a, Scn4b, Scn5a, Scn8a, Scnm1, Scnn1g, Sco1, Sco2, Scoc, Scp2,
Scpep1, Scrib, Scrn2, Scrn3, Scrt1, Scube2, Scx, Scyl1, Scyl2, Scyl3, Sdad1, Sdc1, Sdc2, Sdc3, Sdc4, Sdccag8, Sde2, Sdf2, Sdf2l1, Sdf4, Sdha, Sdhaf2, Sdhaf3, Sdhaf4, Sdhb,
Sdhc, Sdhd, Sdk1, Sdk2, Sdr42e1, Sds, Sdsl, Sec11a, Sec11c, Sec13, Sec14l1, Sec14l2, Sec14l5, Sec16a, Sec16b, Sec22a, Sec22b, Sec22c, Sec23a, Sec23b, Sec23ip, Sec24a, Sec24b, Sec24c, Sec24d,
Sec31a, Sec31b, Sec61a1, Sec61a2, Sec61b, Sec61bl, Sec61g, Sec63, Secisbp2, Secisbp2l, Sectm1b, Seh1l, Sel1l, Selenbp1, Selenof, Selenoh, Selenoi, Selenok, Selenom, Selenon, Selenoo, Selenop, Selenos, Selenot, Selenov,
Selenow, Sell, Selp, Selplg, Sem1, Sema3a, Sema3b, Sema3c, Sema3d, Sema3f, Sema3g, Sema4a, Sema4b, Sema4c, Sema4f, Sema4g, Sema5a, Sema5b, Sema6a, Sema6b, Sema6d, Sema7a, Senp1, Senp2, Senp3,
Senp5, Senp6, Senp7, Senp8, Sephs1, Sephs2, Sepsecs, Septin1, Septin10, Septin11, Septin2, Septin7, Septin9, Serac1, Serbp1, Serf2, Sergef, Serhl, Serinc1, Serinc3, Serinc4, Serinc5, Serp1, Serp2, Serpina1b,
Serpina9, Serpinb1a, Serpinb6a, Serpinb6b, Serpinb8, Serpinb9, Serpinb9g, Serpine1, Serpine2, Serpinh1, Serpini1, Sertad1, Sertad2, Sertad3, Sertad4, Sesn1, Sesn2, Sesn3, Sestd1, Set, Setbp1, Setd1a, Setd1b, Setd2, Setd3
